Organism: Homo sapiens
Source: Human Phenotype Ontology gene annotations

Genes with this phenotype in their diseases (12):
- NSMCE2 (NSE2 SUMO ligase component of SMC5/6 complex): Seckel syndrome 10 (OMIM:617253)
- LPL (lipoprotein lipase): familial lipoprotein lipase deficiency (OMIM:238600, 1/1)
- CYBC1 (cytochrome b-245 chaperone 1): granulomatous disease, chronic, autosomal recessive, 5 (OMIM:618935, 2/8)
- BSCL2 (BSCL2 lipid droplet biogenesis associated, seipin): congenital generalized lipodystrophy type 2 (OMIM:269700)
- RNU7-1 (RNA, U7 small nuclear 1): Aicardi-Goutieres syndrome 9 (OMIM:619487, 1/16)
- KLF1 (KLF transcription factor 1): congenital dyserythropoietic anemia type IVb (OMIM:620969, 1/1)
- AGPAT2 (1-acylglycerol-3-phosphate O-acyltransferase 2): congenital generalized lipodystrophy type 1 (OMIM:608594)
- IVD (isovaleryl-CoA dehydrogenase): Isovaleric acidemia (ORPHA:33, occasional)
- APOE (apolipoprotein E): Dysbetalipoproteinemia (ORPHA:412, occasional)
- HMGCL (3-hydroxy-3-methylglutaryl-CoA lyase): 3-hydroxy-3-methylglutaric aciduria (ORPHA:20, very rare)
- LMNA (lamin A/C): familial partial lipodystrophy, Dunnigan type (OMIM:151660, frequent)
- NOTCH3 (notch receptor 3): familial partial lipodystrophy type 1 (OMIM:608600)

Phenotype: Acute pancreatitis
A acute form of pancreatitis.
Identifier: HP:0001735
Synonyms: Acute pancreatic inflammation; Pancreatitis, acute
Parent terms: is a Pancreatitis
